Organism: Homo sapiens
Source: GenCC gene-disease validity submissions

Genes (1):
- KLHL7 (kelch like family member 7): moderate (autosomal dominant, Ambry Genetics); strong (autosomal dominant, Labcorp Genetics (formerly Invitae)) PMID:19520207 PMID:20547956; strong (autosomal dominant, G2P) PMID:19520207 PMID:22084217; strong (autosomal dominant, PanelApp Australia) PMID:30300710 PMID:31856884

Disease: retinitis pigmentosa 42
Identifier: MONDO:0013052
